Organism: Mus musculus
Source: DIANA-TarBase v9

Targets supported by HITS-CLIP (84):
- Adora2b (adenosine A2b receptor)
- Gabarapl1 (GABA type A receptor associated protein like 1)
- Etv6 (ets variant 6)
- Dhcr24 (24-dehydrocholesterol reductase)
- Arih1 (ariadne RBR E3 ubiquitin protein ligase 1)
- Tgfbr2 (transforming growth factor, beta receptor II)
- Cpne3 (copine III)
- Cyp2f2 (cytochrome P450, family 2, subfamily f, polypeptide 2)
- Zfp367 (zinc finger protein 367)
- Zmiz1 (zinc finger, MIZ-type containing 1)
- Pdcd6ip (programmed cell death 6 interacting protein)
- Cebpa (CCAAT/enhancer binding protein alpha)
- Ppp1r9a (protein phosphatase 1, regulatory subunit 9A)
- Zbtb48 (zinc finger and BTB domain containing 48)
- Shoc2 (Shoc2, leucine rich repeat scaffold protein)
- Btg2 (BTG anti-proliferation factor 2)
- Nat8f2 (N-acetyltransferase 8 (GCN5-related) family member 2)
- Neb (nebulin)
- Spg11 (SPG11, spatacsin vesicle trafficking associated)
- Brd8 (bromodomain containing 8)
- Ddx17 (DEAD box helicase 17)
- Zfand5 (zinc finger, AN1-type domain 5)
- Nalf2 (NALCN channel auxiliary factor 2)
- Smarca2 (SWI/SNF related BAF chromatin remodeling complex subunit ATPase 2)
- Zswim6 (zinc finger SWIM-type containing 6)
- Phf6 (PHD finger protein 6)
- Stil (Scl/Tal1 interrupting locus)
- Steap4 (STEAP family member 4)
- Capns1 (calpain, small subunit 1)
- Glul (glutamate-ammonia ligase)
- Pgrmc1 (progesterone receptor membrane component 1)
- Arhgdia (Rho GDP dissociation inhibitor alpha)
- Inppl1 (inositol polyphosphate phosphatase-like 1)
- Otud4 (OTU domain containing 4)
- Pak2 (p21 (RAC1) activated kinase 2)
- Cpb2 (carboxypeptidase B2)
- Gar1 (GAR1 ribonucleoprotein)
- Acin1 (apoptotic chromatin condensation inducer 1)
- Ptch1 (patched 1)
- Serpinb9 (serine (or cysteine) peptidase inhibitor, clade B, member 9)
- Ssb (small RNA binding exonuclease protection factor La)
- Lap3 (leucine aminopeptidase 3)
- Bnc1 (basonuclin zinc finger protein 1)
- Gxylt1 (glucoside xylosyltransferase 1)
- Iqgap2 (IQ motif containing GTPase activating protein 2)
- Cyb5r3 (cytochrome b5 reductase 3)
- Smim20 (small integral membrane protein 20)
- Prr13 (proline rich 13)
- Rgmb (repulsive guidance molecule family member B)
- Ube2q1 (ubiquitin-conjugating enzyme E2Q family member 1)
- Fndc3a (fibronectin type III domain containing 3A)
- Ifngr2 (interferon gamma receptor 2)
- Rps5 (ribosomal protein S5)
- F2rl2 (coagulation factor II thrombin receptor like 2)
- Sel1l3 (sel-1 suppressor of lin-12-like 3 (C. elegans))
- Dna2 (DNA replication helicase/nuclease 2)
- Naa15 (N(alpha)-acetyltransferase 15, NatA auxiliary subunit)
- Pkn2 (protein kinase N2)
- Pou2f1 (POU domain, class 2, transcription factor 1)
- Aars1 (alanyl-tRNA synthetase 1)
- Trib1 (tribbles pseudokinase 1)
- Rtca (RNA 3'-terminal phosphate cyclase)
- Mlh1 (mutL homolog 1)
- Tyk2 (tyrosine kinase 2)
- Fndc3b (fibronectin type III domain containing 3B)
- Ptprb (protein tyrosine phosphatase receptor type B)
- Cat (catalase)
- Pcgf3 (polycomb group ring finger 3)
- Inpp5b (inositol polyphosphate-5-phosphatase B)
- Snx5 (sorting nexin 5)
- Zfp281 (zinc finger protein 281)
- Chek2 (checkpoint kinase 2)
- Bdh1 (3-hydroxybutyrate dehydrogenase, type 1)
- Cebpb (CCAAT/enhancer binding protein beta)
- Tmed4 (transmembrane p24 trafficking protein 4)
- Ndufv3 (NADH:ubiquinone oxidoreductase core subunit V3)
- Pip4p1 (phosphatidylinositol-4,5-bisphosphate 4-phosphatase 1)
- Smurf2 (SMAD specific E3 ubiquitin protein ligase 2)
- Emsy (EMSY, BRCA2-interacting transcriptional repressor)
- Ormdl3 (ORM1-like 3 (S. cerevisiae))
- Cdin1 (CDAN1 interacting nuclease 1)
- Lrrc8c (leucine rich repeat containing 8 family, member C)
- Bche (butyrylcholinesterase)
- Ttll12 (tubulin tyrosine ligase-like family, member 12)

microRNA: mmu-miR-466i-5p
